Organism: Homo sapiens
Source: Enrichr library Rummagene kinases
Set type: gene sets mined from supplementary tables of open-access papers
Resource: https://rummagene.com/

Genes (43):
- APEX1 (apurinic/apyrimidinic endodeoxyribonuclease 1)
- APEX2 (apurinic/apyrimidinic endodeoxyribonuclease 2)
- APLF (aprataxin and PNKP like factor)
- APTX (aprataxin)
- FEN1 (flap structure-specific endonuclease 1)
- HMGB1 (high mobility group box 1)
- LIG1 (DNA ligase 1)
- LIG3 (DNA ligase 3)
- MBD4 (methyl-CpG binding domain 4, DNA glycosylase)
- MPG (N-methylpurine DNA glycosylase)
- MUTYH (mutY DNA glycosylase)
- NEIL1 (nei like DNA glycosylase 1)
- NEIL2 (nei like DNA glycosylase 2)
- NEIL3 (nei like DNA glycosylase 3)
- NTHL1 (nth like DNA glycosylase 1)
- OGG1 (8-oxoguanine DNA glycosylase)
- PARP1 (poly(ADP-ribose) polymerase 1)
- PARP2 (poly(ADP-ribose) polymerase 2)
- PARP3 (poly(ADP-ribose) polymerase family member 3)
- PARP4 (poly(ADP-ribose) polymerase family member 4)
- PCNA (proliferating cell nuclear antigen)
- PNKP (polynucleotide kinase 3'-phosphatase)
- POLB (DNA polymerase beta)
- POLD1 (DNA polymerase delta 1, catalytic subunit)
- POLD3 (DNA polymerase delta 3, accessory subunit)
- POLD4 (DNA polymerase delta 4, accessory subunit)
- POLE (DNA polymerase epsilon, catalytic subunit)
- POLE2 (DNA polymerase epsilon 2, accessory subunit)
- POLE3 (DNA polymerase epsilon 3, accessory subunit)
- POLE4 (DNA polymerase epsilon 4, accessory subunit)
- POLK (DNA polymerase kappa)
- POLL (DNA polymerase lambda)
- RFC1 (replication factor C subunit 1)
- RFC2 (replication factor C subunit 2)
- RFC3 (replication factor C subunit 3)
- RFC4 (replication factor C subunit 4)
- RFC5 (replication factor C subunit 5)
- SMUG1 (single-strand-selective monofunctional uracil-DNA glycosylase 1)
- TDG (thymine DNA glycosylase)
- TDP1 (tyrosyl-DNA phosphodiesterase 1)
- UNG (uracil DNA glycosylase)
- WRN (WRN RecQ like helicase)
- XRCC1 (X-ray repair cross complementing 1)

Set: PMC8753133-CAC2-42-70-s002.xlsx-Table S3-Table S3 The 209 DDR Genes Involved In Specific DNA Damage Repair Pathways Contained In Our NGS Panels DDR1
Study: PMC8753133
